Organism: Homo sapiens
Source: CellMarker 2.0
Tissue: Fetal liver
Condition: normal

Marker genes (11):
- HNF4A (hepatocyte nuclear factor 4 alpha): experiment (PMID 32690901)
- MET (MET proto-oncogene, receptor tyrosine kinase): reported as c-Met; experiment (PMID 16026547)
- NR1H2 (nuclear receptor subfamily 1 group H member 2): experiment (PMID 32728245)
- Albumin: experiment (PMID 16026547)
- Cytokeratin-19: experiment (PMID 16026547)
- a-fetoprotein: experiment (PMID 16026547)
- SMAD1 (SMAD family member 1): experiment (PMID 32728245)
- PPARG (peroxisome proliferator activated receptor gamma): experiment (PMID 32728245)
- GJB1 (gap junction protein beta 1): experiment (PMID 32690901)
- FXYD1 (FXYD domain containing ion transport regulator 1): experiment (PMID 32690901)
- AFP (alpha fetoprotein): experiment (PMID 32690901); single-cell sequencing (PMID 28614297)

Cell type: Hepatocyte, Fetal liver
Cell Ontology: CL:0000182
Papers: Characterization of cells in the developing human liver. Differentiation; research in biological diversity 2005 (PMID 16026547) | Multilineage communication regulates human liver bud development from pluripotency. Nature 2017 (PMID 28614297) | Comparative analysis of cell lineage differentiation during hepatogenesis in humans and mice at the single-cell transcriptome level. Cell research 2020 (PMID 32690901) | The changing mouse embryo transcriptome at whole tissue and single-cell resolution. Nature 2020 (PMID 32728245)
